GO term: pyruvate carboxylase activity
Species: Candida albicans SC5314
Database: Gene Ontology annotations
Description: Catalysis of the reaction: ATP + bicarbonate + pyruvate = ADP + 2 H+ + oxaloacetate + phosphate.
Identifier: GO:0004736
Parent terms: is a ligase activity, forming carbon-carbon bonds
Aspect: molecular function
Evidence codes: IBA biological aspect of ancestor; ISS sequence or structural similarity; NAS non-traceable author statement

Genes annotated directly (1):
- PYC2 (pyruvate carboxylase 2): enables, NAS PMID:12782322; NAS PMID:15273122; ISS PMID:14555484; IBA
